Organism: Rattus norvegicus
Source: Alliance of Genome Resources disease annotations
Evidence codes: IEA electronic annotation

Associated genes (1):
- Mpzl2 (myelin protein zero-like 2): implicated via orthology, IEA based on MPZL2 (Hsa), Mpzl2 (Mmu)

Disease: autosomal recessive nonsyndromic deafness 111
An autosomal recessive nonsyndromic deafness characterized by early-onset, moderate to severe sensorineural hearing loss with no vestibular involvement that has material basis in homozygous or compound heterozygous mutation in the MPZL2 gene on chromosome 11q23.33.
Identifier: DOID:0111640
Synonyms: autosomal recessive deafness 111; DFNB111; HEARING LOSS, AUTOSOMAL RECESSIVE 111; MPZL2-related condition
Parent terms: is a autosomal recessive nonsyndromic deafness
